inner ear development
Xenopus tropicalis, Gene Ontology annotations

The process whose specific outcome is the progression of the inner ear over time, from its formation to the mature structure.

Identifier: GO:0048839
Parent terms: is a animal gross anatomical part developmental process; part of ear development
Child terms with annotated genes: inner ear morphogenesis (12); otolith development (3); inner ear receptor cell differentiation (6); semicircular canal development (1); otic vesicle development (1)
Aspect: biological process
Evidence codes: IBA biological aspect of ancestor; IEA electronic annotation; IMP mutant phenotype; ISS sequence or structural similarity

Genes annotated directly (3):
- pcdh15 (protocadherin-related 15): acts upstream of or within, IEA
- sox9 (SRY-box 9): acts upstream of or within, IMP (has input tle4; has input Xenbase:XB-GENE-6254630) PMID:22927467 | involved in, IMP (has input tle4; has input Xenbase:XB-GENE-6254630) PMID:22927467
- pi4kb (phosphatidylinositol 4-kinase, catalytic, beta): acts upstream of or within, ISS | involved in, IBA

Further genes annotated to more specific terms (13):
- chd7 (chromodomain helicase DNA binding protein 7)
- ift88 (intraflagellar transport 88)
- jag1 (jagged 1)
- myo6 (myosin VI)
- otop1 (otopetrin 1)
- otop1.2 (otopetrin-1 gene 2)
- pdzd7 (PDZ domain containing 7)
- sobp (sine oculis binding protein homolog)
- sparc (secreted protein, acidic, cysteine-rich (osteonectin))
- tmie (transmembrane inner ear)
- ttc39c (tetratricopeptide repeat domain 39C)
- ush1c (USH1 protein network component harmonin)
- whrn (whirlin)
